Organism: Mus musculus
Source: Enrichr library MGI Mammalian Phenotype 2017
Set type: genes associated with a phenotype

Genes (24):
- Apc (APC, WNT signaling pathway regulator)
- Bmp4 (bone morphogenetic protein 4)
- Crb2 (crumbs family member 2)
- Epb41l5 (erythrocyte membrane protein band 4.1 like 5)
- Foxa2 (forkhead box A2)
- Gata4 (GATA binding protein 4)
- Ldb1 (LIM domain binding 1)
- Mixl1 (Mix paired-like homeobox)
- Nckap1 (NCK-associated protein 1)
- Nkx2-1 (NK2 homeobox 1)
- Nodal (nodal growth differentiation factor)
- Nog (noggin)
- Ovol2 (ovo like zinc finger 2)
- Pdx1 (pancreatic and duodenal homeobox 1)
- Prkar1a (protein kinase, cAMP dependent regulatory, type I, alpha)
- Ptk2 (PTK2 protein tyrosine kinase 2)
- Pxn (paxillin)
- Shh (sonic hedgehog signaling molecule)
- Slit2 (slit guidance ligand 2)
- Smad5 (SMAD family member 5)
- Sox17 (SRY (sex determining region Y)-box 17)
- Tcf7l1 (transcription factor 7 like 1 (T cell specific, HMG box))
- Twsg1 (twisted gastrulation BMP signaling modulator 1)
- Vcl (vinculin)

Set: MP:0000474 abnormal foregut morphology
